Organism: Homo sapiens
Source: miEAA, GO Annotations indirect mature

microRNAs (458):
hsa-miR-222-3p, hsa-miR-5698, hsa-miR-619-3p, hsa-miR-1277-5p, hsa-miR-877-5p, hsa-miR-216a-3p, hsa-miR-3927-5p, hsa-miR-4433b-3p, hsa-miR-125b-2-3p, hsa-miR-15a-5p, hsa-miR-19b-3p, hsa-miR-8073, hsa-miR-6883-5p, hsa-miR-149-3p, hsa-miR-7150, hsa-miR-6778-3p, hsa-miR-6134, hsa-miR-105-5p, hsa-miR-211-5p, hsa-miR-7853-5p, hsa-miR-3976, hsa-miR-23a-5p, hsa-miR-4478, hsa-miR-302a-3p, hsa-miR-5588-5p,
hsa-miR-627-3p, hsa-miR-3120-3p, hsa-miR-4791, hsa-miR-197-5p, hsa-miR-4451, hsa-miR-17-5p, hsa-miR-130a-3p, hsa-miR-548ad-3p, hsa-miR-376a-3p, hsa-miR-30c-1-3p, hsa-miR-526b-3p, hsa-miR-3125, hsa-miR-6780a-5p, hsa-miR-5011-5p, hsa-miR-939-3p, hsa-miR-1273h-5p, hsa-miR-215-5p, hsa-miR-1252-5p, hsa-miR-6868-5p, hsa-miR-16-5p, hsa-miR-106b-5p, hsa-miR-1185-5p, hsa-miR-4795-3p, hsa-let-7b-5p, hsa-miR-7851-3p,
hsa-miR-34b-5p, hsa-miR-6871-5p, hsa-miR-4510, hsa-miR-196a-5p, hsa-miR-203a-3p, hsa-miR-8055, hsa-miR-26a-2-3p, hsa-miR-379-5p, hsa-miR-4684-5p, hsa-miR-4740-5p, hsa-miR-335-3p, hsa-miR-27b-3p, hsa-miR-32-5p, hsa-miR-2392, hsa-miR-766-5p, hsa-miR-362-3p, hsa-miR-6500-3p, hsa-miR-556-5p, hsa-miR-143-5p, hsa-miR-4463, hsa-miR-4691-5p, hsa-miR-3121-3p, hsa-miR-6507-5p, hsa-miR-3689a-3p, hsa-let-7i-5p,
hsa-miR-4773, hsa-miR-92a-3p, hsa-miR-151a-5p, hsa-miR-1256, hsa-miR-192-5p, hsa-miR-665, hsa-miR-548u, hsa-miR-6818-3p, hsa-miR-4671-3p, hsa-miR-331-3p, hsa-miR-6788-5p, hsa-miR-3977, hsa-miR-1281, hsa-miR-1911-3p, hsa-miR-5571-5p, hsa-miR-4295, hsa-miR-610, hsa-miR-6753-5p, hsa-miR-519d-3p, hsa-miR-495-3p, hsa-miR-520b-3p, hsa-miR-301a-3p, hsa-miR-7152-5p, hsa-miR-4739, hsa-miR-6859-5p,
hsa-miR-4524a-3p, hsa-miR-4279, hsa-miR-335-5p, hsa-miR-7703, hsa-miR-2681-5p, hsa-miR-19a-3p, hsa-miR-142-3p, hsa-let-7c-5p, hsa-miR-548l, hsa-miR-4803, hsa-miR-1200, hsa-miR-103a-3p, hsa-miR-1278, hsa-miR-365b-5p, hsa-miR-2355-5p, hsa-miR-520g-3p, hsa-miR-548ae-3p, hsa-miR-4500, hsa-miR-4315, hsa-miR-329-3p, hsa-miR-127-5p, hsa-miR-5003-3p, hsa-miR-552-5p, hsa-miR-3201, hsa-miR-507,
hsa-miR-623, hsa-miR-4745-5p, hsa-miR-3614-5p, hsa-miR-4735-3p, hsa-miR-4763-3p, hsa-miR-6799-5p, hsa-miR-3652, hsa-miR-181a-5p, hsa-miR-3132, hsa-miR-149-5p, hsa-miR-18b-5p, hsa-miR-454-3p, hsa-miR-4799-3p, hsa-miR-7160-5p, hsa-miR-3199, hsa-miR-4697-3p, hsa-miR-4425, hsa-miR-4282, hsa-miR-1272, hsa-miR-4286, hsa-miR-3140-3p, hsa-miR-192-3p, hsa-miR-4458, hsa-miR-615-3p, hsa-miR-1238-3p,
hsa-miR-515-3p, hsa-miR-7-2-3p, hsa-miR-6758-5p, hsa-miR-4673, hsa-miR-651-5p, hsa-miR-6499-3p, hsa-miR-548x-3p, hsa-miR-7-1-3p, hsa-miR-194-5p, hsa-miR-513c-3p, hsa-miR-641, hsa-miR-4303, hsa-miR-4277, hsa-miR-4692, hsa-miR-125b-5p, hsa-miR-548c-3p, hsa-miR-323a-3p, hsa-miR-5004-3p, hsa-miR-4728-5p, hsa-miR-204-5p, hsa-miR-202-3p, hsa-miR-302c-3p, hsa-miR-570-3p, hsa-miR-548aw, hsa-miR-301b-3p,
hsa-let-7e-5p, hsa-miR-6876-5p, hsa-miR-6829-3p, hsa-miR-4634, hsa-miR-30b-3p, hsa-miR-4775, hsa-miR-6747-3p, hsa-miR-622, hsa-miR-6165, hsa-miR-4720-5p, hsa-miR-5699-3p, hsa-miR-1207-5p, hsa-miR-3679-3p, hsa-miR-378a-5p, hsa-miR-3529-3p, hsa-miR-548n, hsa-miR-5683, hsa-miR-302c-5p, hsa-miR-4735-5p, hsa-miR-4736, hsa-miR-372-3p, hsa-miR-545-3p, hsa-miR-23b-5p, hsa-miR-4722-5p, hsa-miR-124-3p,
hsa-miR-4756-5p, hsa-miR-6806-3p, hsa-miR-887-5p, hsa-miR-4726-3p, hsa-miR-3646, hsa-miR-584-3p, hsa-miR-6880-5p, hsa-miR-6868-3p, hsa-miR-199a-5p, hsa-miR-500b-3p, hsa-miR-765, hsa-miR-4637, hsa-miR-6755-5p, hsa-miR-4441, hsa-let-7g-5p, hsa-miR-5693, hsa-miR-1321, hsa-miR-6856-5p, hsa-miR-6729-5p, hsa-miR-223-3p, hsa-miR-3681-3p, hsa-miR-3671, hsa-miR-6852-5p, hsa-miR-498-5p, hsa-miR-4645-5p,
hsa-miR-670-3p, hsa-miR-6779-5p, hsa-miR-590-3p, hsa-miR-6785-5p, hsa-miR-345-3p, hsa-miR-6840-3p, hsa-miR-5688, hsa-miR-208b-5p, hsa-miR-199a-3p, hsa-miR-6791-3p, hsa-miR-6129, hsa-miR-6727-3p, hsa-miR-449a, hsa-miR-373-3p, hsa-miR-548t-5p, hsa-miR-6754-5p, hsa-miR-222-5p, hsa-miR-126-5p, hsa-miR-520d-5p, hsa-miR-548am-3p, hsa-miR-302b-3p, hsa-miR-208a-5p, hsa-miR-548x-5p, hsa-miR-122-5p, hsa-miR-338-5p,
hsa-miR-367-3p, hsa-miR-4481, hsa-miR-130b-3p, hsa-miR-5193, hsa-miR-15b-5p, hsa-miR-4676-5p, hsa-miR-4650-3p, hsa-miR-374a-5p, hsa-miR-6830-3p, hsa-miR-548at-5p, hsa-miR-1301-5p, hsa-miR-3609, hsa-miR-449b-5p, hsa-miR-128-3p, hsa-miR-4678, hsa-miR-5006-3p, hsa-miR-520e-3p, hsa-miR-195-5p, hsa-miR-4476, hsa-miR-329-5p, hsa-miR-607, hsa-miR-548az-5p, hsa-miR-1915-3p, hsa-miR-3617-5p, hsa-miR-376c-3p,
hsa-miR-7-5p, hsa-miR-548ah-3p, hsa-miR-548ah-5p, hsa-miR-4776-3p, hsa-miR-3929, hsa-miR-148a-3p, hsa-miR-6895-3p, hsa-miR-8054, hsa-miR-4649-5p, hsa-miR-3689c, hsa-miR-34a-5p, hsa-miR-125a-3p, hsa-miR-6502-5p, hsa-miR-93-5p, hsa-miR-4680-3p, hsa-miR-1178-3p, hsa-miR-660-3p, hsa-miR-7844-5p, hsa-miR-520d-3p, hsa-miR-190a-3p, hsa-miR-6847-5p, hsa-miR-1252-3p, hsa-miR-3938, hsa-miR-6783-3p, hsa-miR-561-3p,
hsa-miR-1249-5p, hsa-miR-6879-3p, hsa-miR-181c-5p, hsa-miR-4779, hsa-miR-505-3p, hsa-miR-1261, hsa-miR-7847-3p, hsa-miR-548au-3p, hsa-miR-548f-5p, hsa-miR-4473, hsa-miR-4468, hsa-miR-548e-5p, hsa-miR-548aj-3p, hsa-miR-5196-3p, hsa-miR-524-5p, hsa-miR-6884-5p, hsa-miR-520c-3p, hsa-miR-593-3p, hsa-miR-1193, hsa-miR-4762-3p, hsa-miR-5589-3p, hsa-miR-4722-3p, hsa-miR-496, hsa-miR-6858-3p, hsa-miR-4528,
hsa-miR-3666, hsa-miR-6792-3p, hsa-miR-21-5p, hsa-miR-181d-5p, hsa-miR-3156-5p, hsa-miR-485-5p, hsa-miR-4430, hsa-miR-382-5p, hsa-miR-6764-5p, hsa-miR-107, hsa-miR-452-3p, hsa-miR-1283, hsa-miR-92b-3p, hsa-miR-302d-3p, hsa-miR-552-3p, hsa-miR-154-5p, hsa-miR-513a-3p, hsa-miR-20b-5p, hsa-miR-363-3p, hsa-miR-4421, hsa-miR-3169, hsa-miR-33b-3p, hsa-miR-106a-5p, hsa-miR-1976, hsa-miR-3529-5p,
hsa-miR-20a-5p, hsa-miR-6732-3p, hsa-miR-519e-3p, hsa-miR-548aj-5p, hsa-miR-6742-3p, hsa-miR-4496, hsa-miR-3180-5p, hsa-miR-586, hsa-miR-3135b, hsa-miR-3689b-3p, hsa-miR-4682, hsa-miR-656-3p, hsa-miR-657, hsa-miR-3074-5p, hsa-miR-6749-3p, hsa-miR-2053, hsa-miR-1468-3p, hsa-miR-18a-5p, hsa-miR-520a-3p, hsa-miR-6797-5p, hsa-miR-371b-3p, hsa-miR-7162-3p, hsa-miR-520f-3p, hsa-miR-520a-5p, hsa-miR-181b-5p,
hsa-miR-4514, hsa-miR-548aq-3p, hsa-miR-4270, hsa-miR-152-3p, hsa-miR-873-5p, hsa-miR-4796-3p, hsa-miR-519a-3p, hsa-miR-302e, hsa-miR-548k, hsa-let-7d-5p, hsa-miR-3665, hsa-let-7a-5p, hsa-miR-34b-3p, hsa-miR-539-5p, hsa-miR-1237-3p, hsa-miR-548j-3p, hsa-miR-504-3p, hsa-miR-8052, hsa-miR-150-5p, hsa-miR-513b-5p, hsa-miR-34c-5p, hsa-miR-383-5p, hsa-miR-557, hsa-miR-7106-5p, hsa-miR-484,
hsa-miR-5694, hsa-miR-221-5p, hsa-miR-3606-3p, hsa-miR-519c-3p, hsa-miR-4517, hsa-miR-371a-3p, hsa-miR-3973, hsa-miR-6127, hsa-miR-26a-1-3p, hsa-miR-3128, hsa-miR-1286, hsa-miR-520h, hsa-miR-1248, hsa-miR-548g-5p, hsa-miR-3143, hsa-miR-3160-5p, hsa-miR-25-3p, hsa-miR-6888-5p, hsa-miR-6793-3p, hsa-miR-525-5p, hsa-miR-455-3p, hsa-miR-4755-5p, hsa-miR-365a-5p, hsa-miR-8062, hsa-miR-548p,
hsa-miR-6130, hsa-miR-3944-5p, hsa-miR-3689d, hsa-miR-519b-3p, hsa-miR-423-5p, hsa-miR-4325, hsa-miR-6882-5p, hsa-miR-7161-5p, hsa-miR-3140-5p, hsa-miR-302d-5p, hsa-miR-6133, hsa-miR-129-5p, hsa-miR-148b-3p, hsa-miR-5681b, hsa-miR-1343-3p, hsa-miR-575, hsa-miR-4495, hsa-miR-30c-2-3p, hsa-miR-27a-3p, hsa-miR-6509-5p, hsa-miR-218-5p, hsa-miR-6516-3p, hsa-miR-98-5p, hsa-miR-3928-5p, hsa-miR-27b-5p,
hsa-miR-6851-5p, hsa-miR-26b-5p, hsa-let-7f-5p, hsa-miR-3916, hsa-miR-548av-5p, hsa-miR-7845-5p, hsa-miR-302b-5p, hsa-miR-331-5p

microRNA set: vesicle organization (GO:0016050)
